outer dynein arm
Canis lupus familiaris, Gene Ontology annotations

Outer arm structure present on the outer doublet microtubules of ciliary and flagellar axonemes. Outer dynein arms contain 2-3 heavy chains, two or more intermediate chains and a cluster of 4-8 light chains. Inner and outer dynein arms have different functions in the generation of microtubule-based motility.

Identifier: GO:0036157
Synonyms: outer dynein arm complex
Parent terms: is a axonemal dynein complex
Aspect: cellular component
Evidence codes: IBA biological aspect of ancestor; IEA electronic annotation

Genes annotated directly (6):
- DNAI2 (dynein axonemal intermediate chain 2): part of, IBA; IEA
- DNAH17 (dynein axonemal heavy chain 17): part of, IEA
- DNAH9 (dynein axonemal heavy chain 9): part of, IEA
- DNAAF19 (dynein axonemal assembly factor 19): part of, IEA
- DNAH8 (dynein axonemal heavy chain 8): part of, IBA
- DNAI1 (dynein axonemal intermediate chain 1): part of, IBA; IEA
